Curated Gene Ontology annotations of one organism
Evidence codes: ISS sequence or structural similarity

mitochondrial inner membrane (cellular component, GO:0005743)
- MT-CYB (Cytochrome b): located in, ISS

Organism: Myotis chinensis
